# CHEMBL80611

Organism: Homo sapiens
Source: DSigDB
Evidence: ChEMBL activity

Targets (1):
- JAK2 (Janus kinase 2): Activity 1.13 um; Activity 0.91 um; Activity 0.84 um
